GO term: metal cation:proton antiporter activity
Species: Bos taurus
Database: Gene Ontology annotations
Description: Enables the transfer of a solute or solutes from one side of a membrane to the other according to the reaction: metal ion(in) + H+(out) = metal ion(out) + H+(in).
Identifier: GO:0051139
Synonyms: metal ion:hydrogen antiporter activity; metal ion:proton antiporter activity
Parent terms: is a proton transmembrane transporter activity; is a metal cation:monoatomic cation antiporter activity
Child terms with annotated genes: lithium:proton antiporter activity (1); calcium:proton antiporter activity (1); sodium:proton antiporter activity (15); potassium:proton antiporter activity (12); zinc:proton antiporter activity (6)
Aspect: molecular function
Evidence codes: IBA biological aspect of ancestor; IEA electronic annotation; ISS sequence or structural similarity

Genes annotated directly (1):
- SLC11A1 (solute carrier family 11 member 1): enables, IEA; ISS; IBA

Further genes annotated to more specific terms (24):
SLC9C1 SLC30A4 LETM1 SLC30A2 SLC9A6 SLC9A3 SLC30A1 SLC17A6 CHP1 SLC9B2 SLC9A7 SLC38A5 SLC9A9 SLC30A8 SLC9D1 SLC17A7 SLC30A3 A0AAA9TVX6 SLC9A2 SLC9A4 LOC518911 SLC9A8 SLC9A5 SLC9A1
